Organism: Homo sapiens
Source: Enrichr library Reactome 2022
Set type: genes taking part in a curated pathway
Resource: https://reactome.org/download-data

Genes (188):
XPO1, DAND5, CTSD, TFF1, NR5A2, PIK3R1, GTF2A1, H2AC4, H2AC14, IGF1R, GPAM, PTGES3, SRC, KCTD6, H2BC12, PRKCZ, S1PR3, TGFA, AGO4, CCNT1, CREB1, SMC3, H2AZ1, H3-3B, KDM4B,
EREG, NCOA1, MOV10, GNAT3, ERBB4, NCOA2, GTF2F1, CHD1, TNRC6B, HSP90AB1, H2BC12L, PMEPA1, AKT2, KPNA2, EPGN, MYC, AXIN1, POLR2K, MMP9, EP300, AGO1, TLE3, ESR1, UHMK1, KCNH8,
POLR2B, SHC1, AKT3, PPP5C, GATA3, TNRC6C, EBAG9, TFF3, SMC1A, TBP, AKT1, TNRC6A, HBEGF, CALM1, PPID, POLR2C, GNAI1, JUN, POU2F1, FKBP5, POLR2E, USF2, GNAI2, POLR2H, FOSB,
POLR2I, H2AC7, H2BC1, KAT2B, CREBBP, GNB1, POLR2G, POLR2J, STRN, CITED1, H2BC26, EGF, CCND1, GNG5, GNB3, KANK1, GTF2A2, USF1, H2BC5, FOS, H2AB1, MAPK3, POLR2A, H2BC9, H2AX,
ZNF217, GNAI3, H3C13, GNG4, FOXA1, H2AZ2, FOXO3, HRAS, POLR2D, CBFB, GNGT1, KDM1A, AGO3, H2BC17, BCL2, H4C15, GNG10, ZDHHC7, MBD4, CXCL12, GNG11, ZDHHC21, PGR, GNGT2, PIK3R2,
SRF, GNB4, GNB5, HDAC1, MAPK1, HSP90AA1, H2BC13, CAV1, ESR2, DDX5, CAV2, NCOA3, KAT5, NANOS3, NRIP1, H2BC11, CXXC5, GTF2F2, GNG7, GNG2, AGO2, H2BC3, NRAS, H2AC20, RAD21,
MMP2, H3C7, FKBP4, EGFR, GREB1, CDK9, H2AC6, GNG12, H2AC19, GNG13, MYB, H2BC14, MMP7, AREG, GNG3, CARM1, JUND, H2BC21, H2BC4, PTK2, PIK3R3, YY1, POLR2F, POLR2L, SPHK1,
PIK3CA, H2BC15, H2AJ, GDNF, STAG2, PDPK1, RUNX1, GNB2, BTC, GNG8, MMP3, PRMT1, CDKN1B

Gene list: ESR-mediated Signaling R-HSA-8939211
